# mitochondria morphology variant

Organism: Caenorhabditis elegans
Source: WormBase phenotype annotations

The morphological appearance of mitochondria is varied compared to control animals.

Genes whose perturbation gives this phenotype (139):
- pat-4 (Integrin-linked protein kinase homolog pat-4): (RNAi) WBPaper00040652
- fzo-1 (Transmembrane GTPase fzo-1): (allele) WBPaper00047030; (allele) WBPaper00056369; (RNAi) WBPaper00035144; 1 more
- unc-77 (Sodium leak channel NALCN): (RNAi) WBPaper00040284
- unc-62 (Homeobox protein unc-62): (RNAi) WBPaper00040284
- gcn-2 (Eukaryotic translation initiation factor 2-alpha kinase gcn-2): (RNAi) WBPaper00041212
- mir-5545 (ncRNA): (RNAi) WBPaper00042360
- clp-6 (Calpain catalytic domain-containing protein): (RNAi) WBPaper00040652
- moma-1 (MICOS complex subunit MIC27): (allele) WBPaper00038057; (RNAi) WBPaper00038057
- egl-20 (Protein Wnt): (RNAi) WBPaper00040284
- ZK897.2 (ncRNA): (RNAi) WBPaper00040284
- lev-10 (CUB domain-containing protein): (RNAi) WBPaper00040284
- ced-9 (Apoptosis regulator ced-9): (RNAi) WBPaper00035144
- cdc-42 (Cell division control protein 42 homolog): (RNAi) WBPaper00040652
- egl-4 (cGMP-dependent protein kinase;cGMP-dependent protein kinase egl-4): (RNAi) WBPaper00040284
- cox-5B (COX5B-domain-containing protein): (RNAi) WBPaper00048404
- egl-3 (Neuroendocrine convertase 2): (RNAi) WBPaper00040284
- F45H10.2 (Cytochrome b-c1 complex subunit 8): (RNAi) WBPaper00038057
- pdr-1 (E3 ubiquitin-protein ligase parkin;RBR-type E3 ubiquitin transferase;Ubiquitin-like domain-containing protein): (allele) WBPaper00047030
- mir-1829.1 (pre-microRNA mir-1829.1): (RNAi) WBPaper00046114
- unc-85 (putative histone chaperone asf-1): (RNAi) WBPaper00040284
- Y47G6A.36 (ncRNA): (RNAi) WBPaper00045829
- crls-1 (Cardiolipin synthase (CMP-forming)): (allele) WBPaper00040537
- pbs-2 (Proteasome subunit beta): (RNAi) WBPaper00048512
- phb-2 (Mitochondrial prohibitin complex protein 2): (RNAi) WBPaper00027723; (RNAi) WBPaper00006039
- chch-3 (MICOS complex subunit MIC19): (allele) WBPaper00038057; (RNAi) WBPaper00038057
- hsp-6 (Heat shock protein hsp-6): (RNAi) WBPaper00028954
- tra-3 (Calpain-5): (RNAi) WBPaper00040652
- unc-31 (Calcium-dependent secretion activator): (RNAi) WBPaper00040284
- azyx-1 (Alternative N-terminal open reading frame of ZYX-1): (RNAi) WBPaper00040652
- unc-43 (Calcium/calmodulin-dependent protein kinase II association-domain domain-containing protein;Calcium/calmodulin-dependent protein kinase type II): (RNAi) WBPaper00040284
- clp-4 (Calpain clp-4): (RNAi) WBPaper00040652
- egl-9 (Hypoxia-inducible factor prolyl hydroxylase): (RNAi) WBPaper00040284
- mup-2 (Troponin T): (RNAi) WBPaper00040284
- unc-61 (Septin;Septin-type G domain-containing protein): (RNAi) WBPaper00040284
- sqt-3 (Collagen triple helix repeat protein;Cuticle collagen 1): (RNAi) WBPaper00040284
- rpn-11 (26S proteasome non-ATPase regulatory subunit 14): (RNAi) WBPaper00048512
- sel-10 (F-box/WD repeat-containing protein sel-10): (RNAi) WBPaper00040284
- lpl-1 (Octanoyl-): (RNAi) WBPaper00038057
- eat-3 (Dynamin-like GTPase OPA1, mitochondrial): (allele) WBPaper00056369; (RNAi) WBPaper00031851
- egl-6 (G-protein coupled receptors family 1 profile domain-containing protein): (RNAi) WBPaper00040284
- iscu-1 (NIF system FeS cluster assembly NifU N-terminal domain-containing protein): (RNAi) WBPaper00038057
- unc-96 (CRE-UNC-96 protein): (RNAi) WBPaper00040284
- uig-1 (PH domain-containing protein;Protein vav): (RNAi) WBPaper00040652
- glr-6 (Glutamate receptor ionotropic, kainate 2;Ionotropic glutamate receptor C-terminal domain-containing protein): (allele) WB:WBVar00250464
- mrpl-44 (Large ribosomal subunit protein mL44): (RNAi) WBPaper00038057
- rpn-6.1 (putative 26S proteasome regulatory subunit rpn-6.1): (RNAi) WBPaper00048512
- dnj-27 (DnaJ homolog subfamily C member 10;Thioredoxin domain-containing protein): (RNAi) WBPaper00042360
- unc-89 (Muscle M-line assembly protein unc-89): (RNAi) WBPaper00040652
- dve-1 (Homeobox protein dve-1): (RNAi) WBPaper00031084
- atn-1 (Alpha-actinin, sarcomeric): (RNAi) WBPaper00040652
- pas-1 (Proteasome subunit alpha type-6): (RNAi) WBPaper00048512
- mcu-1 (Calcium uniporter protein, mitochondrial): (allele) WBPaper00065125; (RNAi) WBPaper00065125
- mrpl-42 (Large ribosomal subunit protein mL42): (RNAi) WBPaper00038057
- hsp-60 (Chaperonin homolog Hsp-60, mitochondrial;Heat shock protein 60): (RNAi) WBPaper00027723
- unc-82 (Protein kinase domain-containing protein): (RNAi) WBPaper00040284; (RNAi) WBPaper00040652
- ifa-3 (Intermediate filament protein ifa-3): (RNAi) WBPaper00040284
- tln-1 (FERM domain-containing protein;I/LWEQ domain-containing protein;Talin central domain-containing protein): (RNAi) WBPaper00040652
- unc-46 (Lysosome-associated membrane glycoprotein 5): (RNAi) WBPaper00040284
- F26E4.14 (ncRNA): (RNAi) WBPaper00048404
- egl-30 (Guanine nucleotide-binding protein subunit alpha): (RNAi) WBPaper00040284
- nuaf-3 (NADH dehydrogenase): (RNAi) WBPaper00038057
- lsy-22 (STI1 domain-containing protein): (RNAi) WBPaper00038057
- eat-18 (uncharacterized protein): (RNAi) WBPaper00040284
- rol-6 (Cuticle collagen rol-6): (RNAi) WBPaper00040284
- dys-1 (Dystrophin;Dystrophin-1): (allele) WBPaper00065125
- itr-1 (Inositol 1,4,5-trisphosphate receptor itr-1): (RNAi) WBPaper00040284
- lin-29 (C2H2-type domain-containing protein;Zinc finger transcription factor lin-29): (RNAi) WBPaper00040284
- unc-7 (Innexin;Innexin unc-7): (RNAi) WBPaper00040284
- zyx-1 (Zyxin): (RNAi) WBPaper00040652
- aass-1 (Saccharopine dehydrogenase): (allele) WBPaper00055974
- cha-1 (Choline O-acetyltransferase): (allele) WBPaper00056618
- ire-1 (Serine/threonine-protein kinase;non-specific serine/threonine protein kinase): (RNAi) WBPaper00042360
- clp-7 (Calpain catalytic domain-containing protein): (RNAi) WBPaper00040652
- lact-9 (Beta-lactamase-related domain-containing protein): (RNAi) WBPaper00038057
- dim-1 (Disorganized muscle protein 1): (RNAi) WBPaper00040652
- unc-97 (LIM domain-containing protein unc-97): (RNAi) WBPaper00040652
- unc-60 (Actin-depolymerizing factor 2): (RNAi) WBPaper00040284
- mup-4 (Transmembrane matrix receptor MUP-4): (RNAi) WBPaper00040284
- fbxl-3 (Putative RNA-binding protein EEED8.10): (allele) WBPaper00047030
- misc-1 (Mitochondrial 2-oxoglutarate/malate carrier protein): (allele) WBPaper00038273; (RNAi) WBPaper00038273
- unc-64 (Syntaxin-1A homolog): (RNAi) WBPaper00040284
- unc-9 (Innexin;Innexin unc-9): (RNAi) WBPaper00040284
- unc-22 (Twitchin;non-specific serine/threonine protein kinase): (RNAi) WBPaper00040284
- ina-1 (Integrin alpha ina-1): (RNAi) WBPaper00040284
- hach-1 (3-hydroxyisobutyryl-CoA hydrolase, mitochondrial): (RNAi) WBPaper00038057
- F32F2.4 (HutD family protein): (RNAi) WBPaper00040652
- pat-3 (Integrin beta pat-3): (RNAi) WBPaper00040652
- catp-6 (Cation-transporting ATPase 13A3;Cation-transporting P-type ATPase N-terminal domain-containing protein;putative cation-transporting ATPase catp-6): (allele) WBPaper00060507
- unc-79 (Uncoordinated protein 79): (RNAi) WBPaper00040284
- pgs-1 (CDP-diacylglycerol--glycerol-3-phosphate 3-phosphatidyltransferase): (allele) WBPaper00040537
- gas-1 (putative NADH dehydrogenase): (RNAi) WBPaper00046114
- rol-3 (Protein roller-3): (RNAi) WBPaper00040284
- haf-1 (HAlF transporter (PGP related)): (allele) WBPaper00035985
- rab-10 (Ras-related protein Rab-10): (RNAi) WBPaper00038057
- spg-7 (AFG3-like protein spg-7): (RNAi) WBPaper00027723; (RNAi) WBPaper00031084; (RNAi) WBPaper00045829
- K02F3.2 (putative calcium-binding mitochondrial carrier K02F3.2): (allele) WBPaper00038057; (RNAi) WBPaper00038057
- pink-1 (Serine/threonine-protein kinase pink-1, mitochondrial): (allele) WBPaper00047030
- vab-10 (Calponin-homology (CH) domain-containing protein;GAR domain-containing protein;Microtubule-actin cross-linking factor 1;Nesprin-1;Spectrin beta chain): (RNAi) WBPaper00040284
- ubl-5 (Ubiquitin-like protein 5): (RNAi) WBPaper00027723
- C30H6.9 (Altered inheritance of mitochondria protein 36, mitochondrial): (allele) WBPaper00035985
- unc-120 (Serum response factor homolog): (RNAi) WBPaper00040284
- rol-1 (Nematode cuticle collagen N-terminal domain-containing protein): (RNAi) WBPaper00040284
- unc-78 (Actin-interacting protein 1): (RNAi) WBPaper00040284
- drp-1 (Dynamin-1-like protein drp-1): (allele) WBPaper00038057; (RNAi) WBPaper00038293; (RNAi) WBPaper00038057
- klf-3 (Kruppel-like factor 3): (RNAi) WBPaper00040284
- mec-12 (Detyrosinated tubulin alpha-3 chain): (allele) WBPaper00066879
- unc-41 (Putative stoned B-like protein): (RNAi) WBPaper00040284
- pan-1 (P-granule-associated novel protein 1): (RNAi) WBPaper00038057
- ints-6 (VWFA domain-containing protein): (RNAi) WBPaper00028418; (RNAi) WBPaper00032903
- ZK897.3 (ncRNA): (RNAi) WBPaper00040284
- icln-1 (Methylosome subunit pICln): (RNAi) WBPaper00038057
- asg-2 (putative ATP synthase subunit g 2, mitochondrial): (allele) WB:WBVar00250464
- unc-112 (Protein unc-112): (allele) WBPaper00040652; (RNAi) WBPaper00040652; (RNAi) WBPaper00046114
- nfu-1 (NFU1 iron-sulfur cluster scaffold homolog, mitochondrial): (RNAi) WBPaper00038057
- dbd-5 (uncharacterized protein): (RNAi) WBPaper00006039
- Y47G6A.15 (DUF148 domain-containing protein): (RNAi) WBPaper00045829
- clp-1 (Calpain clp-1): (RNAi) WBPaper00040652
- daf-2 (Insulin-like receptor subunit beta;Protein kinase domain-containing protein;receptor protein-tyrosine kinase): (allele) WBPaper00049705
- eat-6 (Sodium/potassium-transporting ATPase subunit alpha): (RNAi) WBPaper00040284
- argn-1 (Arginase): (allele) WBPaper00059575
- nhr-49 (NR LBD domain-containing protein;Nuclear hormone receptor family member nhr-49): (allele) WBPaper00046499
- rpt-1 (26S proteasome regulatory subunit 7): (RNAi) WBPaper00048512
- unc-51 (Serine/threonine-protein kinase unc-51): (RNAi) WBPaper00040284
- unc-52 (Basement membrane proteoglycan;Basement membrane-specific heparan sulfate proteoglycan core protein;Ig-like domain-containing protein): (RNAi) WBPaper00040284; (RNAi) WBPaper00040652
- unc-25 (Glutamate decarboxylase;Glutamate decarboxylase 1): (RNAi) WBPaper00040284
- pat-6 (Paralyzed arrest at two-fold protein 6): (RNAi) WBPaper00040652
- gop-3 (SAM50-like protein gop-3): (RNAi) WBPaper00038057
- deb-1 (Vinculin): (RNAi) WBPaper00040652
- clpp-1 (ATP-dependent Clp protease proteolytic subunit 1, mitochondrial): (RNAi) WBPaper00031084
- immt-2 (MICOS complex subunit MIC60-2): (allele) WBPaper00038057; (RNAi) WBPaper00038057
- pat-2 (Integrin alpha pat-2): (RNAi) WBPaper00040652
- unc-76 (MitMem_reg domain-containing protein;UNC-76): (RNAi) WBPaper00040284
- immt-1 (MICOS complex subunit MIC60-1): (allele) WBPaper00038057; (RNAi) WBPaper00038057
- unc-26 (Synaptojanin): (RNAi) WBPaper00040284
- etfa-1 (putative electron transfer flavoprotein subunit alpha, mitochondrial): (RNAi) WBPaper00038057
- unc-53 (Adapter protein unc-53;Calponin-homology (CH) domain-containing protein): (RNAi) WBPaper00040284
- phb-1 (Mitochondrial prohibitin complex protein 1): (RNAi) WBPaper00006039
- letm-1 (Mitochondrial proton/calcium exchanger protein): (RNAi) WBPaper00030827
- mrpl-12 (Mitochondrial Ribosomal Protein, Large): (RNAi) WBPaper00038057

Further genes annotated to more specific terms (115):
- abi-1 (SH3 domain-containing protein)
- abl-1 (F-actin binding domain-containing protein;Tyrosine-protein kinase;Tyrosine-protein kinase abl-1)
- act-1 (Actin-1)
- act-2 (Actin-2)
- act-3 (Actin-3)
- akt-1 (Serine/threonine-protein kinase akt-1)
- allo-1 (Allophagy receptor allo-1)
- arf-1 (ADP-ribosylation factor 1-like 2)
- arx-4 (putative actin-related protein 2/3 complex subunit 2)
- bre-1 (GDP-mannose 4,6 dehydratase 1)
- C04G6.4 (Protein TIC)
- C47B2.2 (Phosphoribosyltransferase domain-containing protein)
- ced-10 (Ras-related protein ced-10)
- ced-12 (Cell death abnormality protein 12)
- ced-2 (Cell death abnormality protein 2;SH3 domain-containing protein)
- ced-5 (Dedicator of cytokinesis protein 1)
- cnt-1 (ANK_REP_REGION domain-containing protein;Arf-GAP with coiled-coil, ANK repeat and PH domain-containing protein 2;Truncated cnt-1)
- crn-1 (Flap endonuclease 1)
- crt-1 (Calreticulin)
- cutc-1 (Copper homeostasis protein cutC homolog)
- cyb-2.1 (G2/mitotic-specific cyclin-B)
- cyb-2.2 (Cyclin N-terminal domain-containing protein)
- cysl-1 (Cysteine synthase 1)
- D2096.14 (ncRNA)
- daf-18 (Phosphatidylinositol 3,4,5-trisphosphate 3-phosphatase and dual-specificity protein phosphatase daf-18)
- ddp-1 (Mitochondrial import inner membrane translocase subunit Tim8)
- dep-1 (Receptor-type tyrosine-protein phosphatase dep-1)
- dyn-1 (Dynamin)
- erm-1 (Moesin/ezrin/radixin homolog 1)
- eva-1 (Protein eva-1;SUEL-type lectin domain-containing protein)
- F22B5.10 (Calcium load-activated calcium channel homolog)
- F22F7.7 (Gamma-glutamylcyclotransferase;glutathione-specific gamma-glutamylcyclotransferase)
- F25H2.12 (Methyltransferase domain-containing protein)
- F26A3.4 (Protein-tyrosine-phosphatase)
- F26D10.24 (ncRNA)
- F31F4.1 (Nucleotide-diphospho-sugar transferase domain-containing protein)
- F53E2.2 (Actin-depolymerizing factor 1)
- fem-2 (Protein phosphatase fem-2)
- fis-1 (FIS1-related protein fis-1)
- fln-2 (Calponin-homology (CH) domain-containing protein;Filamin-A;ZM domain-containing protein)
- fnta-1 (Protein farnesyltransferase/geranylgeranyltransferase type-1 subunit alpha)
- gap-2 (Ras GTPase-activating protein gap-2)
- git-1 (Arf-GAP domain-containing protein)
- gsr-1 (Glutathione reductase, mitochondrial)
- har-1 (Hemiasterlin resistant protein 1)
- hgo-1 (Homogentisate 1,2-dioxygenase)
- him-4 (EGF-like domain-containing protein;Ig-like domain-containing protein)
- hip-1 (STI1 domain-containing protein)
- hsp-1 (Heat shock protein hsp-1)
- icd-1 (Transcription factor BTF3 homolog)
- ifa-1 (Intermediate filament protein A;Intermediate filament protein ifa-1)
- inso-1 (BTB domain-containing protein)
- jnk-1 (Stress-activated protein kinase jnk-1)
- kin-1 (cAMP-dependent protein kinase catalytic subunit)
- let-502 (Rho-associated protein kinase let-502)
- let-60 (Ras protein let-60)
- let-92 (Serine/threonine-protein phosphatase 2A catalytic subunit)
- lim-9 (LIM domain protein;LIM zinc-binding domain-containing protein;Protein espinas)
- lov-1 (Location of vulva defective 1)
- M79.2 (Phospholipid/glycerol acyltransferase domain-containing protein)
- mlp-1 (Cysteine-rich protein 1)
- mom-4 (Mitogen-activated protein kinase kinase kinase mom-4)
- mpk-1 (Mitogen-activated protein kinase mpk-1)
- nap-1 (Nucleosome assembly protein 1-like 1)
- ndrr-1 (Protein NDRG3)
- nhx-2 (Na(+)/H(+) exchanger protein 2)
- npp-20 (Protein SEC13 homolog)
- pab-1 (Polyadenylate-binding protein)
- pck-1 (Phosphoenolpyruvate carboxykinase)
- pfn-1 (Profilin-1)
- phaf-1 (PHAF1 protein T01G9.2)
- plc-3 (1-phosphatidylinositol 4,5-bisphosphate phosphodiesterase gamma plc-3)
- pld-1 (Phospholipase)
- ppk-1 (PIPK domain-containing protein)
- ptp-1 (Tyrosine-protein phosphatase 1)
- ptp-3 (Tyrosine-protein phosphatase Lar-like;protein-tyrosine-phosphatase)
- pxl-1 (Paxillin homolog 1)
- pyk-2 (Pyruvate kinase)
- rga-5 (Rho-GAP domain-containing protein)
- rho-1 (Ras-like GTP-binding protein rhoA)
- rml-1 (UTP--glucose-1-phosphate uridylyltransferase)
- rrc-1 (GTPase-activating protein rrc-1)
- rsbp-1 (Abi_C domain-containing protein)
- sdn-1 (Syndecan;putative syndecan)
- sem-5 (Sex muscle abnormal protein 5)
- set-18 (Histone-lysine N-methyltransferase set-18)
- set-23 (putative histone-lysine N-methyltransferase set-23)
- sip-1 (Stress-induced protein 1)
- smg-8 (Nonsense-mediated mRNA decay factor SMG8)
- snr-6 (putative small nuclear ribonucleoprotein E)
- sorb-1 (SH3 domain-containing protein;Sorbin and SH3 domain-containing protein 1 homolog)
- spv-1 (F-BAR domain-containing protein;Spermathecal Physiology Variant)
- sta-1 (Signal transducer and activator of transcription 1)
- syd-2 (Liprin-alpha)
- T04C9.1 (Rho GTPase-activating protein 26;SH3 domain-containing protein)
- T08B2.11 (HUN domain-containing protein)
- T12D8.9 (Protein PFC0760c-like)
- tba-4 (Tubulin alpha chain)
- tns-1 (Tensin homolog)
- tomm-7 (Mitochondrial import receptor subunit TOM7 homolog)
- tsp-8 (Tetraspanin)
- ttll-12 (Tubulin--tyrosine ligase-like protein 12)
- txt-9 (UPF0057 membrane protein txt-9)
- ufc-1 (Ubiquitin-fold modifier-conjugating enzyme 1)
- ufd-1 (Ubiquitin fusion degradation protein 1 homolog)
- unc-103 (Cyclic nucleotide-binding domain-containing protein;Potassium voltage-gated channel unc-103)
- unc-105 (Degenerin-like protein unc-105)
- unc-16 (JNK-interacting protein)
- unc-73 (CRAL-TRIO domain-containing protein;DH domain-containing protein;Rho guanine nucleotide exchange factor 26;Triple functional domain protein)
- vav-1 (Protein vav;Protein vav-1)
- vha-9 (putative V-type proton ATPase subunit F)
- Y19D2B.1 (Tubulin_C domain-containing protein)
- Y1A5A.1 (LIM zinc-binding domain-containing protein)
- Y57G11C.3 (Putative 6-phosphogluconolactonase)
- ZK593.11 (ncRNA)

Identifier: WBPhenotype:0001401
Synonyms: mitochondria morphology abnormal
Parent terms: is a cell component morphology variant
Child terms with annotated genes: connected mitochondria (7); mitochondria spacing variant (135); mitochondria vesiculated (2)
